Cowpox virus CPXV125 protein (gene: CPV125 CDS)
Homo sapiens, Enrichr library Virus-Host PPI P-HIPSTer 2020

Set type: human proteins that interact, or are predicted to interact, with a virus or viral protein
Resource: http://phipster.org/

Genes (52):
- CA1 (carbonic anhydrase 1)
- CA10 (carbonic anhydrase 10 (inactive))
- CA12 (carbonic anhydrase 12)
- CA13 (carbonic anhydrase 13)
- CA14 (carbonic anhydrase 14)
- CA2 (carbonic anhydrase 2)
- CA4 (carbonic anhydrase 4)
- CA5A (carbonic anhydrase 5A)
- CA5B (carbonic anhydrase 5B)
- CA7 (carbonic anhydrase 7)
- CD101 (CD101 molecule)
- CD244 (CD244 molecule)
- CD4 (CD4 molecule)
- CD7 (CD7 molecule)
- CD79B (CD79b molecule)
- CD8A (CD8 subunit alpha)
- CD8B (CD8 subunit beta)
- CD96 (CD96 molecule)
- CTLA4 (cytotoxic T-lymphocyte associated protein 4)
- FLT4 (fms related receptor tyrosine kinase 4)
- FN1 (fibronectin 1)
- GPA33 (glycoprotein A33)
- GRB2 (growth factor receptor bound protein 2)
- HAPLN1 (hyaluronan and proteoglycan link protein 1)
- ICOS (inducible T cell costimulator)
- IGSF3 (immunoglobulin superfamily member 3)
- IGSF6 (immunoglobulin superfamily member 6)
- IGSF9 (immunoglobulin superfamily member 9)
- JAM3 (junctional adhesion molecule 3)
- JAML (junction adhesion molecule like)
- MPZ (myelin protein zero)
- MXRA8 (matrix remodeling associated 8)
- NPTN (neuroplastin)
- PDCD1 (programmed cell death 1)
- PEX3 (peroxisomal biogenesis factor 3)
- PILRA (paired immunoglobin like type 2 receptor alpha)
- PILRB (paired immunoglobin like type 2 receptor beta)
- Q6P2N6
- SCN2B (sodium voltage-gated channel beta subunit 2)
- SIRPA (signal regulatory protein alpha)
- SIRPB1 (signal regulatory protein beta 1)
- SIRPB2 (signal regulatory protein beta 2)
- THY1 (Thy-1 cell surface antigen)
- TRGV3 (T cell receptor gamma variable 3)
- VPREB3 (V-set pre-B cell surrogate light chain 3)
- VSTM2B (V-set and transmembrane domain containing 2B)
- YWHAB (tyrosine 3-monooxygenase/tryptophan 5-monooxygenase activation protein beta)
- YWHAE (tyrosine 3-monooxygenase/tryptophan 5-monooxygenase activation protein epsilon)
- YWHAG (tyrosine 3-monooxygenase/tryptophan 5-monooxygenase activation protein gamma)
- YWHAH (tyrosine 3-monooxygenase/tryptophan 5-monooxygenase activation protein eta)
- YWHAQ (tyrosine 3-monooxygenase/tryptophan 5-monooxygenase activation protein theta)
- YWHAZ (tyrosine 3-monooxygenase/tryptophan 5-monooxygenase activation protein zeta)
